Organism: Homo sapiens
Source: CellMarker 2.0
Tissue: Bone marrow
Condition: normal

Marker genes (2):
- CD8A (CD8 subunit alpha): experiment (PMID 34349096)
- SELL (selectin L): experiment (PMID 34349096)

Cell type: Naive CD8+ T cell, Bone marrow
Papers: Dysregulated hematopoiesis in bone marrow marks severe COVID-59. Cell discovery 2021 (PMID 34349096)
